# alpha-1,4-glucosidase activity

Organism: Candida dubliniensis CD36
Source: Gene Ontology annotations
Aspect: molecular function
Evidence codes: IEA electronic annotation

Catalysis of the hydrolysis of terminal, non-reducing alpha-(1->4)-linked alpha-D-glucose residues with release of alpha-D-glucose.

Genes annotated directly (1):
- MAL2 (oligo-1,6-glucosidase IMA1): enables, IEA

Identifier: GO:0004558
Parent terms: is a alpha-glucosidase activity
